Organism: Dictyostelium discoideum
Source: Gene Ontology annotations
Aspect: cellular component
Evidence codes: IBA biological aspect of ancestor; IDA direct assay; ISS sequence or structural similarity; TAS traceable author statement

Genes annotated directly (3):
- atg12 (autophagy protein 12): part of, IDA PMID:32397394; IBA
- atg5 (autophagy protein 5): part of, IDA PMID:32397394; IBA
- tipD (autophagy protein 16): part of, TAS PMID:32397394; ISS; IBA

GO term: Atg12-Atg5-Atg16 complex
A protein complex required for the expansion of the autophagosomal membrane. In budding yeast, this complex consists of Atg12p, Atg5p and Atg16p.
Identifier: GO:0034274
Parent terms: is a transferase complex; part of cytoplasm
